PMC3163776__F2
Homo sapiens, Harmonizome dataset PFOCR Pathway Figure Associations 2024

IRE1Alpha-XBP1 pathway in inflammation (Pathway Figure Optical Character Recognition, )

Study: PMC3163776
Link: https://pfocr.wikipathways.org/figures/PMC3163776__F2.html
Set type: pathway
Association: protein-pathway associations extracted from figures in published literature
Measurement: association by literature curation

Genes (8):
IL6 TRAF2 TNF BAX TRAF6 TLR4 PAIP1 TLR2
